Reticulocytosis MP:0002640
Mus musculus, Enrichr library MGI Mammalian Phenotype Level 4 2024

Set type: genes associated with a phenotype
Resource: http://www.informatics.jax.org/

Genes (79):
Abcg5, Add2, Ahsp, Ank1, Atad5, Atp4a, Bnip3l, Bpgm, C1ql4, Cbfa2t3, Cd47, Cd59a, Cfh, Chordc1, Dck, Dmtn, E2f4, Epb41, Epb42, Exoc6, Fbxo7, Fech, Foxo3, Ggct, Gpi1,
Gprc5c, Hba-a1, Hbb, Hk1, Hyal2, Itgb3, Kitl, Klf3, Lama4, Lcat, Ldha, Lgmn, Lig1, Man2a1, Mcm4, Mir144, Mir451a, Mgat2, Myb, Nckap1l, Nfe2l2, Nmnat3, Pfkm, Pklr, Prdx1,
Prdx2, Prkaa1, Prkab1, Prkag1, Prkg1, Rasa3, Rhbdf1, Sgpl1, Slc11a2, Slc20a1, Slc28a1, Slc4a1, Slc4a4, Smap1, Spta1, Sptb, Add1, Steap3, THUMPD3-AS1, Tiparp, Tmprss6, Tpi1, Tspan33, Tspo2, Ulk1,
Uros, Xpo7, Zfpm1, ZNF234
